Kinase: EEF2K (eukaryotic elongation factor 2 kinase)
Species: Homo sapiens
Database: KEA3, GTEx.coexp library
Content: genes co-expressed with the kinase across GTEx samples

Co-expressed genes (300):
AADACL2, ABCA12, ABHD12B, ACAD9, ACER1, ACVR1B, ACVR2A, ADAM15, ADGRF2P, ADGRF4, AHNAK2, ALOX12B, ALOXE3, ANKRD35, APCDD1, APRG1, ARHGEF19, ARHGEF5, ARID1B, ASPRV1, ATG2B, ATP6V1C2, ATP7A, BARD1, BICD2,
BLMH, BNIPL, BPIFC, C2CD4D, C3orf52, C5orf46, C6orf15, CALML5, CAMSAP3, CAPNS2, CARD14, CARD18, CASP14, CASZ1, CCL27, CD1A, CD207, CDC42BPG, CDHR1, CDSN, CDX4, CDYL, CENPP, CERS3, CHD8,
CLDN1, CLEC2A, CNOT2, COL17A1, COL7A1, CPA4, CTNNBIP1, CWH43, CXCL14, CYP27C1, CYP4F22, DAAM1, DAPL1, DCT, DDB2, DEGS1, DEGS2, DENND4C, DLX3, DLX5, DMKN, DNMBP, DSC1, DSC3, DSG1,
DSP, EDDM13, EFNA3, EFNA4, EGFR, ELL3, ELOVL4, EPHB3, EPHB6, EPHX3, ETV3, EXPH5, FBXO28, FBXO42, FGF22, FLG, FLG2, FOXN1, FOXN3, GAL3ST4, GAN, GATA3, GJB3, GJB4, GJB5,
GPNMB, GPRIN2, GRHL2, GSDMA, HELT, HNRNPA1P33, HOPX, HOXA9, HOXC13-AS, HR, HS3ST6, IDE, IFFO2, IGFL2, IGFL3, IL17RE, IL20RA, IL20RB, IL36B, IL36RN, IL37, IL38, INKA1, INO80D, IPPK,
IRF6, IRX3, JUP, KCNK7, KLC3, KLF3, KLF4, KLF5, KLF8, KLK11, KLK5, KLK7, KLRF2, KPLCE, KPRP, KRT1, KRT10, KRT14, KRT2, KRT23, KRT73-AS1, KRT77, KRT80, KRTDAP, LAMB4,
LCE1A, LCE1B, LCE1C, LCE2B, LCE2C, LCE4A, LCE5A, LCE6A, LDAF1, LDB1, LGALS7, LGALSL, LINC00504, LINC00640, LINC00681, LINC01254, LINC01550, LINC01805, LINC02067, LINC02247, LIPK, LIPM, LONRF1, LORICRIN, LRIG2,
LRIG3, LRIT2, LRP4-AS1, LY6G6C, LYPD5, LYPD6B, LYSMD4, MAF, MED13L, MIDEAS, MLANA, MLIP-IT1, MYCL, NECTIN4, NFX1, NIPAL1, NIPAL4, NKPD1, NLRP10, NR1D1, NXPH4, OR5P2, OR5P3, OVCH2, PARD3,
PARD6G, PERP, PGLYRP3, PKP1, PKP3, PLA2G2F, PLA2G4E, PLA2G4E-AS1, PLA2G4F, PNLIPRP3, PNPLA1, POF1B, POU2F3, POU3F1, PPP1R13L, PPP1R14C, PSAPL1, PTPN13, RAB40C, RALBP1, RAPGEFL1, RARG, RDH12, RDH13, RNF227,
RNF39, RORA, RPLP1, RPS6KB2, RTCB, SACK1B, SACK1C, SACK1G, SAPCD1, SBSN, SDR42E1, SDR9C7, SERPINA12, SERPINB12, SERPINB5, SERPINB7, SERPINB8, SIK1, SLC10A6, SLC35F2, SLC39A2, SLC46A2, SMAD5-AS1, SNX21, SP6,
SPPL3, SPTLC3, SPTSSB, STARD5, STK24, SUFU, SYT8, TANC1, TENT5B, TET3, TFAP2A, TFAP2C, TGM5, THEM5, TINCR, TLCD3A, TMEM237, TMEM45A, TMEM86A, TMPRSS13, TNFRSF19, TNS4, TP63, TREX2, TRIM29,
TRIM35, TRPM1, TRPV3, TSNARE1, TUFT1, TYR, TYRP1, UGT3A2, UNC93A, VANGL2, VPS13D, VPS36, WFDC5, WNT16, WNT3, WNT4, WNT7B, XG, XKRX, ZNF16, ZNF273, ZNF440, ZNF57, ZNF750, ZSCAN25
